atelosteogenesis
Saccharomyces cerevisiae S288C, Alliance of Genome Resources disease annotations

An osteochondrodysplasia that is characterized by specific patterns of aplasia/hypoplasia of humeri, femora, spine in newborns.

Identifier: DOID:0050648
Parent terms: is a spinal disease; is a osteochondrodysplasia
Evidence codes: IEA electronic annotation

Associated genes (1):
- YPR003C (uncharacterized protein): implicated via orthology, IEA based on SLC26A2 (Hsa)
